AIDS-Associated Nephropathy
Mus musculus, Rat Genome Database disease ontology annotations

Renal syndrome in human immunodeficiency virus-infected patients characterized by nephrotic syndrome, severe proteinuria, focal and segmental glomerulosclerosis with distinctive tubular and interstitial changes, enlarged kidneys, and peculiar tubuloreticular structures. The syndrome is distinct from heroin-associated nephropathy as well as other forms of kidney disease seen in HIV-infected patients.

Identifier: DOID:9008782
Synonyms: AIDS Associated Nephropathies; AIDS Nephropathies; AIDS Nephropathy; HIV Associated Nephropathies; HIV Associated Nephropathy; HIV Related Nephropathies
Parent terms: is a kidney disease; is a acquired immunodeficiency syndrome
Evidence codes: IDA direct assay; IEP expression pattern; IMP mutant phenotype; ISO sequence orthology

Genes annotated directly (8):
- Agtr1a (angiotensin II receptor, type 1a): IMP PMID:2
- Agtr2 (angiotensin II receptor, type 2): IDA PMID:2
- Egf (epidermal growth factor): ISO PMID:19357719
- Hp (haptoglobin): ISO PMID:19279121
- Mtor (mechanistic target of rapamycin kinase): IMP PMID:23678040; ISO PMID:23678040
- Myh9 (myosin, heavy polypeptide 9, non-muscle): ISO PMID:22313957
- Notch4 (notch 4): ISO PMID:20706108
- Nphs1 (nephrosis 1, nephrin): treatment, IEP PMID:17229913; IEP PMID:19188342
